Relations of Homo sapiens ANKRD28 in curated interaction databases, through Pathway Commons

ANKRD28 interacts with ABCF2 (IntAct/BioGRID) [PMID 23414517]; ABRAXAS2 (IntAct/BioGRID) [PMID 24255178]; ABT1 (BioGRID) [PMID 33961781]; ACACB (IntAct/BioGRID) [PMID 24255178]; AGPAT2 (BioGRID) [PMID 21988832]; AGPS (BioGRID) [PMID 34079125]; AKAP8L (IntAct/BioGRID) [PMID 24255178]; AMOT (BioGRID) [PMID 34079125]; ANK2 (IntAct/BioGRID) [PMID 23414517]; ANK3 (BioGRID) [PMID 34079125]; ANKFY1 (IntAct/BioGRID) [PMID 23414517, 34079125]; ANKRD26 (IntAct/BioGRID) [PMID 23414517]; ANKRD44 (IntAct/BioGRID) [PMID 24255178, 26186194, 28514442, 33961781, 35271311]; ANKRD50 (IntAct/BioGRID) [PMID 23414517]; ANKRD52 (BioGRID) [PMID 35271311]; AP2A2 (BioGRID) [PMID 35271311]; AP2B1 (BioGRID) [PMID 34079125]; AP2M1 (IntAct/BioGRID) [PMID 19380743, 26186194, 28514442, 33961781, 35271311]; APC (IntAct/BioGRID) [PMID 24255178]; ARHGAP29 (BioGRID) [PMID 35831314]; ARHGEF2 (IntAct/BioGRID) [PMID 24255178, 29089450, 35271311]; ARL8A (BioGRID) [PMID 35844135]; BAG5 (BioGRID) [PMID 32850835]; BCL3 (IntAct/BioGRID) [PMID 23414517]; BORCS6 (BioGRID) [PMID 34079125].
ANKRD28 interacts with BRCA1 (BioGRID) [PMID 22990118, 27026398, 34591612]; BRD1 (BioGRID) [PMID 31753913]; BRSK1 (IntAct/BioGRID) [PMID 32707033]; C9orf78 (BioGRID) [PMID 35241646]; CAMK4 (IntAct/BioGRID) [PMID 28514442, 33961781]; CAMSAP2 (BioGRID) [PMID 34079125]; CCDC187 (BioGRID) [PMID 32296183]; CCNF (BioGRID) [PMID 36114006]; CD164 (IntAct/BioGRID) [PMID 23414517]; CD74 (IntAct/BioGRID) [PMID 30833792]; CDC14B (BioGRID) [PMID 33961781]; CDC25A (BioGRID) [PMID 28675297]; CDKL1 (IntAct/BioGRID) [PMID 28514442]; CEP128 (IntAct/BioGRID) [PMID 26638075]; CEP135 (BioGRID) [PMID 34079125]; CEP162 (IntAct/BioGRID) [PMID 24255178]; CEP19 (IntAct/BioGRID) [PMID 26638075]; CEP192 (IntAct/BioGRID) [PMID 24255178]; CEP44 (IntAct/BioGRID) [PMID 26638075]; CGAS (BioGRID) [PMID 30471916]; CLEC16A (BioGRID) [PMID 36538041]; CNTRL (IntAct/BioGRID) [PMID 26638075]; COMTD1 (BioGRID) [PMID 33961781]; CSNK2B (BioGRID) [PMID 21988832]; CTCF (BioGRID) [PMID 35831314].
ANKRD28 interacts with CTNNA1 (BioGRID) [PMID 34079125]; CTTNBP2NL (BioGRID) [PMID 22863883]; CUL1 (BioGRID) [PMID 35831314]; CUL3 (BioGRID) [PMID 35563538]; DCLRE1C (IntAct/BioGRID) [PMID 26186194, 28514442, 31900314]; DCTN1 (BioGRID) [PMID 34079125]; DCTN2 (BioGRID) [PMID 34079125]; DDRGK1 (BioGRID) [PMID 32807901]; DISC1 (IntAct/BioGRID) [PMID 29961565]; DNAJB1 (IntAct/BioGRID) [PMID 24255178]; DNAJC2 (BioGRID) [PMID 33957083]; DOCK1 (IntAct) [PMID 19118547]; DOCK7 (IntAct) [PMID 29467281]; DRD2 (BioGRID) [PMID 33961781]; DUSP13A (BioGRID) [PMID 28675297]; DUSP13B (BioGRID) [PMID 28675297]; DUSP15 (BioGRID) [PMID 28675297]; DYRK2 (IntAct) [PMID 32707033]; EEF1G (IntAct/BioGRID) [PMID 23414517]; EGLN3 (BioGRID) [PMID 26972000]; EHMT2 (IntAct/BioGRID) [PMID 23414517]; EIF3A (BioGRID) [PMID 35831314]; EIF3D (IntAct/BioGRID) [PMID 32296183]; EIF3G (BioGRID) [PMID 35831314]; ENTR1 (IntAct/BioGRID) [PMID 24255178].
ANKRD28 interacts with EPS8 (IntAct/BioGRID) [PMID 24255178]; EZH2 (BioGRID) [PMID 27634302]; EZR (BioGRID) [PMID 34079125]; FAM193A (IntAct/BioGRID) [PMID 24255178]; FBF1 (IntAct/BioGRID) [PMID 24255178]; FBXO6 (BioGRID) [PMID 22268729]; FGF14 (BioGRID) [PMID 33961781]; FLNC (BioGRID) [PMID 22863883]; FNBP1 (BioGRID) [PMID 35831314]; FOXD4L6 (IntAct/BioGRID) [PMID 26186194, 28514442, 33961781]; FOXK1 (IntAct/BioGRID) [PMID 25609649]; FOXK2 (IntAct/BioGRID) [PMID 25609649]; GAB2 (BioGRID) [PMID 33961781]; GADD45GIP1 (IntAct/BioGRID) [PMID 32296183]; GOLGA1 (BioGRID) [PMID 34079125]; GPR182 (BioGRID) [PMID 33961781]; GPR45 (BioGRID) [PMID 33961781]; GPS1 (BioGRID) [PMID 35831314]; GRB10 (IntAct/BioGRID) [PMID 31980649]; GRP (IntAct) [PMID 17928403]; GSK3A (BioGRID) [PMID 36779422]; GSK3B (BioGRID) [PMID 36779422]; HDAC1 (BioGRID) [PMID 34709266]; HDLBP (BioGRID) [PMID 29395067]; HECTD1 (IntAct/BioGRID) [PMID 24255178].
ANKRD28 interacts with HIF1AN (IntAct/BioGRID) [PMID 26972000]; HNRNPK (IntAct/BioGRID) [PMID 23414517]; HNRNPR (IntAct/BioGRID) [PMID 23414517]; HOOK1 (BioGRID) [PMID 28718761]; HOOK2 (IntAct) [PMID 34882091]; HOOK3 (BioGRID) [PMID 28718761]; HOXA7 (BioGRID) [PMID 33961781]; HOXC4 (IntAct/BioGRID) [PMID 26186194, 28514442, 33961781]; HSPA1A (BioGRID) [PMID 33961781]; HSPA1B (BioGRID) [PMID 33961781]; HSPA7 (BioGRID) [PMID 33961781]; ICAM4 (BioGRID) [PMID 33961781]; IMMP2L (IntAct/BioGRID) [PMID 31617661]; INCA1 (IntAct/BioGRID) [PMID 32296183]; INF2 (BioGRID) [PMID 33961781]; IQSEC1 (BioGRID) [PMID 35271311]; IRF5 (IntAct/BioGRID) [PMID 35140242]; KCNV2 (IntAct/BioGRID) [PMID 32296183]; KDM1A (BioGRID) [PMID 34709266]; KIF2A (BioGRID) [PMID 34079125]; KRI1 (IntAct/BioGRID) [PMID 24255178]; KRT8 (BioGRID) [PMID 34079125]; LATS1 (BioGRID) [PMID 34079125]; LCA5 (IntAct/BioGRID) [PMID 26638075]; LEO1 (BioGRID) [PMID 22863883].
ANKRD28 interacts with LRCH3 (IntAct/BioGRID) [PMID 29467281]; MAGED1 (IntAct/BioGRID) [PMID 24255178]; MAPK1 (IntAct/BioGRID) [PMID 31980649]; MAPK8 (IntAct/BioGRID) [PMID 31980649]; MCAT (BioGRID) [PMID 33961781]; MOB1A (IntAct/BioGRID) [PMID 24255178, 37536630]; MOB1B (IntAct/BioGRID) [PMID 24255178, 37536630]; MRPS7 (IntAct/BioGRID) [PMID 28514442]; MTMR3 (IntAct/BioGRID) [PMID 24255178]; MYC (BioGRID) [PMID 29467282]; MYO6 (IntAct/BioGRID) [PMID 29467281]; MYOM1 (IntAct/BioGRID) [PMID 23414517]; NAA40 (BioGRID) [PMID 33916271]; NCL (IntAct) [PMID 17928403]; NECAP2 (IntAct/BioGRID) [PMID 26186194, 28514442, 33961781]; NEK4 (IntAct/BioGRID) [PMID 24255178]; NFATC4 (IntAct/BioGRID) [PMID 24255178]; NFKB2 (BioGRID) [PMID 35831314]; NFKBIE (IntAct/DIP) [PMID 14743216]; NOTCH2 (IntAct/BioGRID) [PMID 23414517, 24255178]; NOTCH3 (IntAct/BioGRID) [PMID 23414517]; NTRK1 (BioGRID) [PMID 25921289]; NUP43 (BioGRID) [PMID 37689310]; ODF2 (IntAct/BioGRID) [PMID 26638075]; PAFAH1B1 (BioGRID) [PMID 34079125].
ANKRD28 interacts with PAGE4 (BioGRID) [PMID 32698014]; PDGFRL (BioGRID) [PMID 33961781]; PFN1 (BioGRID) [PMID 34079125]; PGRMC1 (BioGRID) [PMID 31067491]; PHF21A (BioGRID) [PMID 34709266]; PIBF1 (BioGRID) [PMID 32296183]; PLA2G4A (BioGRID) [PMID 35831314]; PLEKHA4 (BioGRID) [PMID 31091453]; PLEKHG1 (IntAct/BioGRID) [PMID 24255178]; PLK1 (IntAct/BioGRID) [PMID 19596235, 25659891, 26291670, 32707033, 33961781]; PLK2 (IntAct/BioGRID) [PMID 26186194, 28514442, 33961781]; PPIP5K2 (BioGRID) [PMID 35271311]; PPP1R12B (BioGRID) [PMID 33961781]; PPP1R9A (IntAct/BioGRID) [PMID 24255178]; PPP1R9B (IntAct/BioGRID) [PMID 24255178]; PPP6C (IntAct/BioGRID) [PMID 18186651, 21187329, 24255178, 27684187, 27880917, 28330616 and 3 more]; PPP6R1 (IntAct/BioGRID) [PMID 18186651, 24255178, 35271311, 35831314]; PPP6R2 (IntAct/BioGRID) [PMID 18186651, 24255178, 28514442, 33961781, 35271311]; PPP6R3 (IntAct/BioGRID) [PMID 18186651, 24255178, 35271311]; PRKDC (BioGRID) [PMID 35271311]; PRPSAP1 (BioGRID) [PMID 33961781]; PTPDC1 (BioGRID) [PMID 28675297]; PTRH1 (IntAct/BioGRID) [PMID 32296183]; PXK (BioGRID) [PMID 33961781]; RAB40C (BioGRID) [PMID 35512830].
ANKRD28 interacts with RAD21 (IntAct/BioGRID) [PMID 24255178]; RAMP1 (BioGRID) [PMID 33961781]; RASSF8 (IntAct/BioGRID) [PMID 24255178]; RCN2 (IntAct/BioGRID) [PMID 24255178]; RECQL4 (BioGRID) [PMID 29229926]; REL (BioGRID) [PMID 35831314]; RELA (BioGRID) [PMID 35831314]; RNF11 (IntAct/BioGRID) [PMID 23414517]; RPGRIP1L (IntAct/BioGRID) [PMID 26638075]; RPL10 (BioGRID) [PMID 33961781]; RTN3 (BioGRID) [PMID 35831314]; RUVBL1 (BioGRID) [PMID 35831314]; RYBP (IntAct) [PMID 34316702]; SDCBP (IntAct/BioGRID) [PMID 26186194, 28514442, 33961781]; SEC16A (IntAct/BioGRID) [PMID 24255178]; SEPTIN10 (BioGRID) [PMID 34079125]; SH3GL3 (IntAct/BioGRID) [PMID 31980649]; SHKBP1 (IntAct/BioGRID) [PMID 24255178]; SIRT7 (BioGRID) [PMID 22586326]; SKP1 (BioGRID) [PMID 35831314]; SMC1A (IntAct/BioGRID) [PMID 24255178]; SMC3 (IntAct/BioGRID) [PMID 24255178]; SNX18 (IntAct/BioGRID) [PMID 24255178]; SNX27 (BioGRID) [PMID 34315543]; SYNCRIP (BioGRID) [PMID 29395067].
ANKRD28 interacts with TBK1 (IntAct/BioGRID) [PMID 14743216, 24255178]; TBKBP1 (IntAct/BioGRID) [PMID 24255178]; TGM2 (BioGRID) [PMID 21988832]; TGS1 (IntAct/BioGRID) [PMID 23414517]; THAP7 (IntAct/BioGRID) [PMID 32296183]; TMIE (BioGRID) [PMID 32296183]; TNFSF14 (BioGRID) [PMID 33961781]; TNKS (IntAct/BioGRID) [PMID 23414517]; TNKS2 (IntAct/BioGRID) [PMID 23414517]; TRIM25 (BioGRID) [PMID 29117863]; TRIM33 (BioGRID) [PMID 31753913]; TRIM41 (IntAct/BioGRID) [PMID 24255178]; TRIM66 (BioGRID) [PMID 31753913]; TRIM67 (BioGRID) [PMID 36215168]; TRMT2A (IntAct/BioGRID) [PMID 28514442, 33961781]; TTLL4 (BioGRID) [PMID 33961781]; TTN (IntAct/BioGRID) [PMID 23414517]; UACA (IntAct/BioGRID) [PMID 23414517]; UBR5 (IntAct/BioGRID) [PMID 24255178]; UFL1 (BioGRID) [PMID 32807901]; USP10 (IntAct/BioGRID) [PMID 24255178, 28514442, 29395067, 33961781]; USP21 (IntAct/BioGRID) [PMID 19615732]; USP49 (IntAct/BioGRID) [PMID 19615732]; UTP4 (IntAct/BioGRID) [PMID 28514442, 33961781, 34079125]; VASP (BioGRID) [PMID 34079125].
ANKRD28 interacts with VIRMA (BioGRID) [PMID 29507755]; WHRN (IntAct/BioGRID) [PMID 27173435]; XRCC6 (IntAct/BioGRID) [PMID 26496610]; YTHDC1 (IntAct/BioGRID) [PMID 32296183]; ZNF276 (BioGRID) [PMID 33961781]; ZNF512B (BIND/IntAct/BioGRID) [PMID 15231748]; ZNF574 (IntAct/BioGRID) [PMID 28514442, 33961781]; ZNF785 (IntAct/BioGRID) [PMID 28514442, 33961781]; ZNRF2 (BioGRID) [PMID 27244671, 33961781]; ZRANB1 (BioGRID) [PMID 35944360].
ANKRD28 is in a complex with BTRC (CORUM) [PMID 14743216]; CHUK (CORUM) [PMID 14743216]; CUL1 (CORUM) [PMID 14743216]; IKBKE (CORUM) [PMID 14743216]; NFKB2 (CORUM) [PMID 14743216]; PPP6C (CORUM) [PMID 14743216]; PPP6R1 (CORUM) [PMID 14743216]; PPP6R2 (CORUM) [PMID 14743216]; REL (CORUM) [PMID 14743216]; RELA (CORUM) [PMID 14743216]; SKP1 (CORUM) [PMID 14743216].